# complement receptor mediated signaling pathway

Organism: Bos taurus
Source: Gene Ontology annotations
Aspect: biological process
Evidence codes: IBA biological aspect of ancestor; IEA electronic annotation; ISS sequence or structural similarity

The series of molecular signals generated as a consequence of a component of the complement pathway binding to a complement receptor. Such components include both whole complement proteins and fragments of complement proteins generated through the activity of the complement pathway.

Genes annotated directly (4):
- RGCC (regulator of cell cycle): involved in, IBA
- CMKLR1 (chemerin chemokine-like receptor 1): involved in, IBA
- GPR33 (G protein-coupled receptor 33): involved in, IBA
- GPLD1 (glycosylphosphatidylinositol specific phospholipase D1): involved in, IEA; ISS

Genes annotated directly: involved in, IEA (5):
- C5AR2 (complement C5a receptor 2)
- C3 (complement C3)
- C5AR1 (complement C5a receptor 1)
- C3AR1 (complement C3a receptor 1)
- AKT1 (AKT serine/threonine kinase 1)

Identifier: GO:0002430
Synonyms: complement receptor mediated signalling pathway
Parent terms: is a immune response-activating cell surface receptor signaling pathway
